Organism: Mus musculus
Source: MSigDB 2026.2.Mm, Mammalian Phenotype Ontology

Members (9):
Ager, Usp6nl, Plec, Arhgef7, Nfkb2, Cav1, Arpc3, Pdgfra, Spp1

Gene set: MP_ABNORMAL_FIBROBLAST_CHEMOTAXIS
any anomaly in the directed movement of a fibroblast cell population guided by a specific chemical concentration gradient; movement may be towards a higher concentration (positive chemotaxis) or towards a lower concentration (negative chemotaxis)
Exact source: MP:0020415
